Organism: Homo sapiens
Source: Harmonizome dataset GDSC Cell Line Gene Expression Profiles
Set type: cell line
Association: gene-cell line associations by differential expression of gene across cell lines
Measurement: gene expression by microarray

High expression (93):
- DELE1 (DAP3 binding cell death enhancer 1)
- EPS8 (EGFR pathway substrate 8, signaling adaptor)
- CA7 (carbonic anhydrase 7)
- CALB1 (calbindin 1)
- SLC6A20 (solute carrier family 6 member 20)
- PPP3CA (protein phosphatase 3 catalytic subunit alpha)
- GCNT3 (glucosaminyl (N-acetyl) transferase 3, mucin type)
- HSPA9 (heat shock protein family A (Hsp70) member 9)
- POLR1D (RNA polymerase I and III subunit D)
- ATP10B (ATPase phospholipid transporting 10B (putative))
- SLCO1B3 (solute carrier organic anion transporter family member 1B3)
- CCNG1 (cyclin G1)
- RCC1 (regulator of chromosome condensation 1)
- PTPN9 (protein tyrosine phosphatase non-receptor type 9)
- PHB2 (prohibitin 2)
- DIO3 (iodothyronine deiodinase 3)
- SUPT4H1 (SPT4 homolog, DSIF elongation factor subunit)
- CABP1 (calcium binding protein 1)
- CEACAM7 (CEA cell adhesion molecule 7)
- ETHE1 (ETHE1 persulfide dioxygenase)
- NAB1 (NGFI-A binding protein 1)
- SLC25A3 (solute carrier family 25 member 3)
- CFTR (CF transmembrane conductance regulator)
- STRAP (serine/threonine kinase receptor associated protein)
- PTPRO (protein tyrosine phosphatase receptor type O)
- PCBP2 (poly(rC) binding protein 2)
- HINT1 (histidine triad nucleotide binding protein 1)
- HBE1 (hemoglobin subunit epsilon 1)
- TPPP (tubulin polymerization promoting protein)
- ALPG (alkaline phosphatase, germ cell)
- ITPKA (inositol-trisphosphate 3-kinase A)
- DLEC1 (DLEC1 cilia and flagella associated protein)
- HBA1 (hemoglobin subunit alpha 1)
- NUDT6 (nudix hydrolase 6)
- UBE2D2 (ubiquitin conjugating enzyme E2 D2)
- HPGD (15-hydroxyprostaglandin dehydrogenase)
- HMGCS2 (3-hydroxy-3-methylglutaryl-CoA synthase 2)
- HBA2 (hemoglobin subunit alpha 2)
- POLR3B (RNA polymerase III subunit B)
- MYO1A (myosin IA)
- BTF3 (basic transcription factor 3)
- GIPC2 (GIPC PDZ domain containing family member 2)
- IQGAP2 (IQ motif containing GTPase activating protein 2)
- AKAP1 (A-kinase anchoring protein 1)
- CRYBA4 (crystallin beta A4)
- F12 (coagulation factor XII)
- NDUFAF1 (NADH:ubiquinone oxidoreductase complex assembly factor 1)
- TWF1 (twinfilin actin binding protein 1)
- GTF2A2 (general transcription factor IIA subunit 2)
- NR1I2 (nuclear receptor subfamily 1 group I member 2)
- CCKBR (cholecystokinin B receptor)
- CEACAM5 (CEA cell adhesion molecule 5)
- USP3 (ubiquitin specific peptidase 3)
- PIP5K1B (phosphatidylinositol-4-phosphate 5-kinase type 1 beta)
- SLC25A6 (solute carrier family 25 member 6)
- MAML1 (mastermind like transcriptional coactivator 1)
- PPARG (peroxisome proliferator activated receptor gamma)
- SPON1 (spondin 1)
- PELI1 (pellino E3 ubiquitin protein ligase 1)
- SND1 (staphylococcal nuclease and tudor domain containing 1)
- SFTPB (surfactant protein B)
- KRR1 (KRR1 small subunit processome component)
- ADCY2 (adenylate cyclase 2)
- HSD17B4 (hydroxysteroid 17-beta dehydrogenase 4)
- BMP4 (bone morphogenetic protein 4)
- KLF5 (KLF transcription factor 5)
- SERPINB5 (serpin family B member 5)
- PAK6 (p21 (RAC1) activated kinase 6)
- TRIM31 (tripartite motif containing 31)
- PPBPP2 (pro-platelet basic protein pseudogene 2)
- ACVRL1 (activin A receptor like type 1)
- EPHA1 (EPH receptor A1)
- LGR5 (leucine rich repeat containing G protein-coupled receptor 5)
- HSD17B2 (hydroxysteroid 17-beta dehydrogenase 2)
- STOML2 (stomatin like 2)
- COX5A (cytochrome c oxidase subunit 5A)
- EIF3A (eukaryotic translation initiation factor 3 subunit A)
- BCL2L14 (BCL2 like 14)
- CDH17 (cadherin 17)
- PKM (pyruvate kinase M1/2)
- PREP (prolyl endopeptidase)
- ZNF277 (zinc finger protein 277)
- MCCC2 (methylcrotonyl-CoA carboxylase subunit 2)
- THG1L (tRNA-histidine guanylyltransferase 1 like)
- IPO7 (importin 7)
- FOXF2 (forkhead box F2)
- FKBP11 (FKBP prolyl isomerase 11)
- EEF1B2 (eukaryotic translation elongation factor 1 beta 2)
- ESRRA (estrogen related receptor alpha)
- DPH5 (diphthamide biosynthesis 5)
- TYRO3 (TYRO3 protein tyrosine kinase)
- RAN (RAN, member RAS oncogene family)
- IL20RA (interleukin 20 receptor subunit alpha)

Low expression (130):
- BAG6 (BAG cochaperone 6)
- DIO2 (iodothyronine deiodinase 2)
- MAGED1 (MAGE family member D1)
- VLDLR (very low density lipoprotein receptor)
- UBE2W (ubiquitin conjugating enzyme E2 W)
- SKIC2 (SKI2 subunit of superkiller complex)
- OR7E47P (olfactory receptor family 7 subfamily E member 47 pseudogene)
- LEPROT (leptin receptor overlapping transcript)
- FLI1 (Fli-1 proto-oncogene, ETS transcription factor)
- LGALS1 (galectin 1)
- ZNF331 (zinc finger protein 331)
- OCLM
- MUC1 (mucin 1, cell surface associated)
- ZNF155 (zinc finger protein 155)
- CPA4 (carboxypeptidase A4)
- MOG (myelin oligodendrocyte glycoprotein)
- AVPR1A (arginine vasopressin receptor 1A)
- NIPSNAP3B (nipsnap homolog 3B)
- ZNF571 (zinc finger protein 571)
- ZNF345 (zinc finger protein 345)
- FGB (fibrinogen beta chain)
- HECW1 (HECT, C2 and WW domain containing E3 ubiquitin protein ligase 1)
- MYO7A (myosin VIIA)
- ZNF264 (zinc finger protein 264)
- CAPRIN1 (cell cycle associated protein 1)
- BRIP1 (BRCA1 interacting DNA helicase 1)
- NME4 (NME/NM23 nucleoside diphosphate kinase 4)
- PGS1 (phosphatidylglycerophosphate synthase 1)
- GABRR2 (gamma-aminobutyric acid type A receptor subunit rho2)
- CDKN2D (cyclin dependent kinase inhibitor 2D)
- PMVK (phosphomevalonate kinase)
- SCNM1 (sodium channel modifier 1)
- UVRAG (UV radiation resistance associated)
- CHRNA4 (cholinergic receptor nicotinic alpha 4 subunit)
- CEACAM21 (CEA cell adhesion molecule 21)
- ODF2 (outer dense fiber of sperm tails 2)
- RAB40A (RAB40A, member RAS oncogene family)
- UGT2B28 (UDP glucuronosyltransferase family 2 member B28)
- SV2A (synaptic vesicle glycoprotein 2A)
- TSR2 (TSR2 ribosome maturation factor)
- PLAT (plasminogen activator, tissue type)
- NFKBIB (NFKB inhibitor beta)
- TF (transferrin)
- MAP7D1 (MAP7 domain containing 1)
- CD40 (CD40 molecule)
- ATP5MC1 (ATP synthase membrane subunit c locus 1)
- LTN1 (listerin E3 ubiquitin protein ligase 1)
- RTL8C (retrotransposon Gag like 8C)
- B4GALT2 (beta-1,4-galactosyltransferase 2)
- GOLGA8A (golgin A8 family member A)
- STOM (stomatin)
- ANGPT1 (angiopoietin 1)
- RCBTB2 (RCC1 and BTB domain containing protein 2)
- ZNF343 (zinc finger protein 343)
- SYT5 (synaptotagmin 5)
- ENOX2 (ecto-NOX disulfide-thiol exchanger 2)
- KDM8 (lysine demethylase 8 (putative))
- BICDL1 (BICD family like cargo adaptor 1)
- MAP2 (microtubule associated protein 2)
- STAG3 (STAG3 cohesin complex component)
- ZNF304 (zinc finger protein 304)
- MAL (mal, T cell differentiation protein (MAL blood group))
- HCG4B (HLA complex group 4B)
- TBKBP1 (TBK1 binding protein 1)
- TRHDE (thyrotropin releasing hormone degrading enzyme)
- BEX4 (brain expressed X-linked 4)
- PSME3IP1 (proteasome activator subunit 3 interacting protein 1)
- ACP3 (acid phosphatase 3)
- CLASP2 (cytoplasmic linker associated protein 2)
- TTTY2 (testis expressed transcript, Y-linked 2)
- MTRF1L (mitochondrial translation release factor 1 like)
- ASAP1-IT1 (ASAP1 intronic transcript 1)
- THRAP3 (thyroid hormone receptor associated protein 3)
- VPS72 (vacuolar protein sorting 72 homolog)
- CALCR (calcitonin receptor)
- PSTPIP1 (proline-serine-threonine phosphatase interacting protein 1)
- C5AR1 (complement C5a receptor 1)
- STAT2 (signal transducer and activator of transcription 2)
- PURA (purine rich element binding protein A)
- AGPAT4 (1-acylglycerol-3-phosphate O-acyltransferase 4)
- EMC3 (ER membrane protein complex subunit 3)
- TLR1 (toll like receptor 1)
- MECP2 (methyl-CpG binding protein 2)
- ZNF112 (zinc finger protein 112)
- GNAT3 (G protein subunit alpha transducin 3)
- FAM20B (FAM20B glycosaminoglycan xylosylkinase)
- TOGARAM1 (TOG array regulator of axonemal microtubules 1)
- KIR2DL3 (killer cell immunoglobulin like receptor, two Ig domains and long cytoplasmic tail 3)
- ANO2 (anoctamin 2)
- ATP6V0A4 (ATPase H+ transporting V0 subunit a4)
- CEP97 (centrosomal protein 97)
- HS3ST3B1 (heparan sulfate-glucosamine 3-sulfotransferase 3B1)
- POMT2 (protein O-mannosyltransferase 2)
- FPR3 (formyl peptide receptor 3)
- ARPC4 (actin related protein 2/3 complex subunit 4)
- BFAR (bifunctional apoptosis regulator)
- ZNF442 (zinc finger protein 442)
- ALK (ALK receptor tyrosine kinase)
- CASP1 (caspase 1)
- SNHG14 (small nucleolar RNA host gene 14)
- PDZD2 (PDZ domain containing 2)
- CDH4 (cadherin 4)
- RUNDC3A (RUN domain containing 3A)
- TUBD1 (tubulin delta 1)
- MBD2 (methyl-CpG binding domain protein 2)
- HS3ST2 (heparan sulfate-glucosamine 3-sulfotransferase 2)
- KCNH7 (potassium voltage-gated channel subfamily H member 7)
- P3H1 (prolyl 3-hydroxylase 1)
- DDX27 (DEAD-box helicase 27)
- GALC (galactosylceramidase)
- DKK2 (dickkopf Wnt signaling pathway inhibitor 2)
- HS3ST3A1 (heparan sulfate-glucosamine 3-sulfotransferase 3A1)
- AHSP (alpha hemoglobin stabilizing protein)
- SVEP1 (sushi, von Willebrand factor type A, EGF and pentraxin domain containing 1)
- JAM3 (junctional adhesion molecule 3)
- SLC26A4 (solute carrier family 26 member 4)
- HSPB1 (heat shock protein family B (small) member 1)
- GUCA1B (guanylate cyclase activator 1B)
- APOD (apolipoprotein D)
- GPATCH1 (G-patch domain containing 1)
- KCTD9 (potassium channel tetramerization domain containing 9)
- HSPA1A (heat shock protein family A (Hsp70) member 1A)
- GPNMB (glycoprotein nmb)
- SLCO5A1 (solute carrier organic anion transporter family member 5A1)
- RHOBTB2 (Rho related BTB domain containing 2)
- FNTB (farnesyltransferase, CAAX box, subunit beta)
- USP6 (ubiquitin specific peptidase 6)
- DGUOK (deoxyguanosine kinase)
- GSDME (gasdermin E)
- CTSF (cathepsin F)

Gene list: LoVo
A immortal human colon-derived cell line cell that has the characteristics: CEA-producing colon adenocarcinoma. Back up culture of ECA2739. Cell growth is slow. (Cell Line Ontology, CLO_0050632)
